Relations of Homo sapiens KLF9 in curated interaction databases, through Pathway Commons

KLF9 interacts with ANKHD1 (IntAct/BioGRID) [PMID 35140242]; ARID2 (IntAct/BioGRID) [PMID 35140242]; ARID4A (IntAct/BioGRID) [PMID 35140242]; ARID4B (IntAct/BioGRID) [PMID 35140242]; ATAD5 (IntAct/BioGRID) [PMID 35140242]; ATP2A2 (IntAct/BioGRID) [PMID 35140242]; BAZ1B (IntAct/BioGRID) [PMID 35140242]; BBX (IntAct/BioGRID) [PMID 35140242]; BLM (IntAct/BioGRID) [PMID 35140242]; BMS1 (IntAct/BioGRID) [PMID 35140242]; BRD7 (IntAct/BioGRID) [PMID 35140242]; BRMS1 (IntAct/BioGRID) [PMID 35140242]; BRMS1L (IntAct/BioGRID) [PMID 35140242]; C7orf50 (IntAct/BioGRID) [PMID 35140242]; CDCA2 (IntAct/BioGRID) [PMID 35140242]; CNBP (IntAct/BioGRID) [PMID 35140242]; CPVL (IntAct/BioGRID) [PMID 35140242]; CTCF (IntAct/BioGRID) [PMID 35140242]; DDX10 (IntAct/BioGRID) [PMID 35140242]; DDX18 (IntAct/BioGRID) [PMID 35140242]; DDX24 (IntAct/BioGRID) [PMID 35140242]; DDX27 (IntAct/BioGRID) [PMID 35140242]; E2F6 (IntAct/BioGRID) [PMID 35140242]; EBNA1BP2 (IntAct/BioGRID) [PMID 35140242]; ECH1 (IntAct/BioGRID) [PMID 35140242].
KLF9 interacts with EHMT2 (IntAct/BioGRID) [PMID 35140242]; EIF6 (IntAct/BioGRID) [PMID 35140242]; ELAVL1 (BioGRID) [PMID 19322201]; EMSY (IntAct/BioGRID) [PMID 35140242]; ERBIN (IntAct/BioGRID) [PMID 35140242]; FOXK1 (BioGRID) [PMID 35140242]; FTSJ3 (IntAct/BioGRID) [PMID 35140242]; GABPA (IntAct/BioGRID) [PMID 35140242]; GATAD1 (IntAct/BioGRID) [PMID 35140242]; GON4L (IntAct/BioGRID) [PMID 35140242]; GPATCH4 (IntAct/BioGRID) [PMID 35140242]; GTF2H2 (IntAct) [PMID 19934020]; GTPBP4 (IntAct/BioGRID) [PMID 35140242]; HIVEP1 (IntAct/BioGRID) [PMID 35140242]; HNRNPH1 (BioGRID) [PMID 26760575]; ING1 (IntAct/BioGRID) [PMID 35140242]; ING2 (IntAct/BioGRID) [PMID 35140242]; INO80 (IntAct/BioGRID) [PMID 35140242]; KRI1 (IntAct/BioGRID) [PMID 35140242]; MAX (IntAct/BioGRID) [PMID 35140242]; MGA (IntAct/BioGRID) [PMID 35140242]; MNT (IntAct/BioGRID) [PMID 35140242]; MRPL11 (IntAct/BioGRID) [PMID 35140242]; MRTO4 (IntAct/BioGRID) [PMID 35140242]; NOP16 (IntAct/BioGRID) [PMID 35140242].
KLF9 interacts with NOP53 (IntAct/BioGRID) [PMID 35140242]; NPAT (IntAct/BioGRID) [PMID 35140242]; NR2C1 (IntAct/BioGRID) [PMID 35140242]; NR2C2 (IntAct/BioGRID) [PMID 35140242]; NUSAP1 (IntAct/BioGRID) [PMID 35140242]; PBRM1 (IntAct/BioGRID) [PMID 35140242]; PDCD11 (IntAct/BioGRID) [PMID 35140242]; PGR (BIND/IntAct/BioGRID/HPRD) [PMID 12672823]; PHF12 (IntAct/BioGRID) [PMID 35140242]; PHF23 (IntAct/BioGRID) [PMID 35140242]; PHF8 (IntAct/BioGRID) [PMID 35140242]; PPP1CA (IntAct/BioGRID) [PMID 35140242]; PWP1 (IntAct/BioGRID) [PMID 35140242]; RBM28 (IntAct/BioGRID) [PMID 35140242]; RBM34 (IntAct/BioGRID) [PMID 35140242]; RLF (IntAct/BioGRID) [PMID 35140242]; RPL26L1 (BioGRID) [PMID 35140242]; RPL34 (IntAct/BioGRID) [PMID 35140242]; RPL36A (IntAct/BioGRID) [PMID 35140242]; SAP130 (IntAct/BioGRID) [PMID 35140242]; SEC16A (IntAct/BioGRID) [PMID 35140242]; SIN3A (IntAct/BioGRID) [PMID 11438660, 35140242]; SIN3B (IntAct/BioGRID) [PMID 35140242]; SINHCAF (IntAct/BioGRID) [PMID 35140242]; SMARCA1 (IntAct/BioGRID) [PMID 35140242].
KLF9 interacts with SORD (IntAct/BioGRID) [PMID 35140242]; SP1 (BioGRID) [PMID 17717078]; SS18L2 (IntAct/BioGRID) [PMID 35140242]; STRAP (IntAct/BioGRID) [PMID 35140242]; SUDS3 (IntAct/BioGRID) [PMID 35140242]; TP53 (BioGRID) [PMID 25242357]; TPM3 (IntAct/BioGRID) [PMID 35140242]; YY1 (IntAct/BioGRID) [PMID 35140242]; ZBTB14 (IntAct/BioGRID) [PMID 35140242]; ZKSCAN4 (IntAct/BioGRID) [PMID 35140242]; ZNF131 (IntAct/BioGRID) [PMID 35140242]; ZNF148 (IntAct/BioGRID) [PMID 35140242]; ZNF512 (IntAct/BioGRID) [PMID 35140242]; ZNF644 (IntAct/BioGRID) [PMID 35140242].